# mmu-miR-511-5p

Organism: Mus musculus
Source: RegNetwork

Targets (156):
Cyp4f14, Npnt, Stmn4, Wnk3, Rbms3, Galr2, Traip, Ott, Ly6f, Tmco5a, Afm, Cyhr1, Spmip8, Glmp, Ttll3, Dcun1d5, Nr2c2ap, Hivep3, Prkag1, Wdr45, Kif2a, Zfp46, Sh3rf1, Rtkn2, Cst12,
Purg, Them5, Lgals1, Efl1, Srgap3, Lect2, Elmo2, Nppa, Mgat4d, Gnb2, Kcnip4, Mien1, Rnf19b, Ltbr, Ptgfrn, Tpx2, Cplx2, Eif4g1, Slit3, Spata18, Map3k10, Hpse, Polq, Sh3bgrl2, Itgam,
Kif13a, Nufip2, Slc8a2, Lrrc41, Nr2f2, Mbd5, Fst, Psg23, Pisd-ps3, Mrps35, Bex1, Hoxa13, Rce1, Pcdh17, Synj2, Spp2, Pola2, Tapt1, Arpc1b, Marchf10, Med1, Clpx, Rasl11a, Tacstd2, Thbs1,
Gml2, Arhgef10l, Best1, Dffa, Cimap1c, Kif26b, BC055111, Hcfc1r1, Tceal1, Coq10a, Rad1, Cxcr3, Hnrnpdl, Mllt3, Treml2, Prep, Xrcc4, Tmem37, Atp11c, Pygo1, Cdh7, Insc, Ppp1r12a, Ccndbp1, Cd3e,
Gabrg2, Mast4, Atxn1, Bax, Egln2, As3mt, Cdk7, Ahcyl2, Bet1l, Srpra, Peg12, Il1rapl2, Clstn2, Exo5, Brd2, Rbfox2, Npas4, Riox2, Tmpo, Nfic, Ccar2, Ndufs3, Magel2, Arpp21, Lamtor4,
Calu, Dcc, Wdr91, Carmil3, Polg, Fbxl2, Vav1, Zdhhc16, Ahsg, Sec61g, Myom2, Clcn2, Kcp, Atoh1, Bcdin3d, Il11ra2, Usp38, Stk35, Oat, Kalrn, Rai2, Pdzd2, Rbpj, Tlcd3b, 1810062O18Rik,
Sh3gl2, Nr1h3, Pde6d, Lrriq4, F830045P16Rik, Rhoh
